Organism: Homo sapiens
Source: Harmonizome dataset Pathway Commons Protein-Protein Interactions
Set type: interacting protein
Association: protein-protein associations from low-throughput or high-throughput protein-protein interaction data
Measurement: association by data aggregation

Genes (40):
- CORO1B (coronin 1B)
- DDX6 (DEAD-box helicase 6)
- EEF2 (eukaryotic translation elongation factor 2)
- ERAL1 (Era like 12S mitochondrial rRNA chaperone 1)
- FKBP4 (FKBP prolyl isomerase 4)
- H2BC17 (H2B clustered histone 17)
- HAX1 (HCLS1 associated protein X-1)
- HNRNPC (heterogeneous nuclear ribonucleoprotein C)
- HSP90AA1 (heat shock protein 90 alpha family class A member 1)
- HSP90AB1 (heat shock protein 90 alpha family class B member 1)
- HSPA1B (heat shock protein family A (Hsp70) member 1B)
- HSPA8 (heat shock protein family A (Hsp70) member 8)
- IPO7 (importin 7)
- LARP1 (La ribonucleoprotein 1, translational regulator)
- LARP7 (La ribonucleoprotein 7, transcriptional regulator)
- MEPCE (methylphosphate capping enzyme)
- MOV10 (Mov10 RNA helicase)
- NAP1L1 (nucleosome assembly protein 1 like 1)
- NAP1L4 (nucleosome assembly protein 1 like 4)
- PABPC1 (poly(A) binding protein cytoplasmic 1)
- PABPC4 (poly(A) binding protein cytoplasmic 4)
- PABPC4L (poly(A) binding protein cytoplasmic 4 like)
- PARP1 (poly(ADP-ribose) polymerase 1)
- PCNA (proliferating cell nuclear antigen)
- PURA (purine rich element binding protein A)
- PURB (purine rich element binding protein B)
- RO60 (Ro60, Y RNA binding protein)
- RPL15 (ribosomal protein L15)
- RPL21 (ribosomal protein L21)
- TIMM13 (translocase of inner mitochondrial membrane 13)
- TOMM40 (translocase of outer mitochondrial membrane 40)
- TOP1 (DNA topoisomerase I)
- TUBB (tubulin beta class I)
- TUBB4B (tubulin beta 4B class IVb)
- UBA52 (ubiquitin A-52 residue ribosomal protein fusion product 1)
- UPF1 (UPF1 RNA helicase and ATPase)
- USP13 (ubiquitin specific peptidase 13)
- YARS2 (tyrosyl-tRNA synthetase 2)
- YME1L1 (YME1 like 1 ATPase)
- ZCCHC3 (zinc finger CCHC-type containing 3)

Set: L1RE1
LINE1 retrotransposable element 1.  (NCBI Entrez Gene Database, 4029)
Link: http://www.ncbi.nlm.nih.gov/gene/4029
